GO term: kinetochore binding
Species: Bos taurus
Database: Gene Ontology annotations
Description: Binding to a kinetochore, a proteinaceous structure on a condensed chromosome, beside the centromere, to which the spindle fibers are attached.
Identifier: GO:0043515
Parent terms: is a binding
Aspect: molecular function
Evidence codes: IBA biological aspect of ancestor; IEA electronic annotation; ISS sequence or structural similarity

Genes annotated directly (5):
- CENPE (centromere protein E): enables, IEA
- CENPH (centromere protein H): enables, IBA
- MAD1L1 (mitotic arrest deficient 1 like 1): enables, IEA
- SPDL1 (spindle apparatus coiled-coil protein 1): enables, IBA; IEA; ISS
- TTK (TTK protein kinase): enables, IEA
